Organism: Sus scrofa
Source: Gene Ontology annotations
Aspect: cellular component
Evidence codes: IBA biological aspect of ancestor; IEA electronic annotation

Genes annotated directly: is active in, IBA | located in, IEA (4):
- MYO3B (myosin IIIB)
- ESPNL (espin like)
- STRC (stereocilin)
- WHRN (whirlin)

Genes annotated directly: located in, IEA (9):
EPS8, LHFPL5, TMC1, PKHD1L1, TMC2, EPS8L2, HOMER2, CEACAM16, MORN4

GO term: stereocilium tip
A distinct compartment at the tip of a stereocilium, distal to the site of attachment to the apical cell surface. It consists of a dense matrix bridging the barbed ends of the stereocilium actin filaments with the overlying plasma membrane, is dynamic compared to the shaft, and is required for stereocilium elongation.
Identifier: GO:0032426
Parent terms: is a cellular anatomical structure; part of stereocilium
